# autosomal recessive cutis laxa type IC

Organism: Xenopus tropicalis
Source: Alliance of Genome Resources disease annotations
Evidence codes: IEA electronic annotation

A autosomal recessive cutis laxa type I that has material basis in homozygous or compound heterozygous mutation in the LTBP4 gene on chromosome 19q13.

Associated genes (1):
- ltbp4 (latent transforming growth factor beta binding protein 4): implicated via orthology, IEA based on LTBP4 (Hsa)

Identifier: DOID:0070139
Synonyms: ARCL1C; autosomal recessive cutis laxa type 1C; cutis laxa with severe pulmonary, gastrointestinal, and urinary abnormalities; cutis laxa with severe pulmonary, gastrointestinal and urinary anomalies; LTBP4-RELATED CONDITION; LTBP4-related disorders
Parent terms: is a autosomal recessive cutis laxa type I; is a cartilage disease; is a respiratory system disease; is a urinary system disease; is a gastrointestinal system disease
